tetrapeptide import across plasma membrane
Candida dubliniensis CD36, Gene Ontology annotations

The directed movement of a tetrapeptide from outside of a cell, across the plasma membrane and into the cytosol.

Identifier: GO:1901583
Synonyms: tetrapeptide membrane transport
Parent terms: is a oligopeptide import across plasma membrane
Aspect: biological process
Evidence codes: IEA electronic annotation

Genes annotated directly (1):
- CD36_27190 (putative oligopeptide transporter): acts upstream of or within, IEA
